Cell type: Eythrocytes, Liver
Species: Mus musculus
Database: singleCellBase
Papers: Acute liver failure is regulated by MYC- and microbiome-dependent programs
Tissue: Liver

Markers, PMID 33106666 (5):
- Hbb-bt (hemoglobin, beta adult t chain)
- Hbb-bs (hemoglobin, beta adult s chain)
- Hba-a1 (hemoglobin alpha, adult chain 1)
- Alas2 (aminolevulinic acid synthase 2, erythroid)
- Hba-a2 (hemoglobin alpha, adult chain 2)
